Casarea dussumieri: curated Gene Ontology annotations
Source: UniProt-GOA
Evidence codes: ISS sequence or structural similarity

mitochondrial inner membrane (cellular component, GO:0005743)
- MT-CYB (Cytochrome b): located in, ISS
